Organism: Homo sapiens
Source: Enrichr library NCI-60 Cancer Cell Lines
Set type: genes highly expressed in a cancer cell line relative to other lines
Resource: http://biogps.org/downloads/

Genes (284):
ZKSCAN5, CDC27, STEAP3, MEOX2, CD302, AIDA, ANXA5, TRDMT1, PRKCA, ECE1, MDFIC, VEGFB, KLF12, PSD3, NRSN2, SLC9D1, ARHGDIA, TGFBR3, FHIP2B, PRSS23, PREPL, RBPJ, DOCK4, ZFP36L2, CRIP2,
SCPEP1, CRYBG3, EMP1, DPT, C1GALT1, TRIM21, ITGBL1, GALNS, CBFA2T2, RABGEF1, MIOS, VAMP4, NT5E, RRAS, SYDE1, GSTA1, TRIM68, GEM, GNAS, DDB2, SCRN3, OGFOD3, UBC, CLIC2, MCFD2,
RCAN3, COL6A2, HSPB6, CD59, PML, SNX13, LHFPL6, CAV1, TOR1AIP1, DUSP7, CHMP2A, SLC9A5, NCDN, ADTRP, NCAM1, IFT38, FSCN1, EFEMP2, ZHX3, SPHK2, LRP1, SYNC, AHNAK, CYB5R3, RAD51B,
BBS4, FCHSD2, SLC2A4RG, FZD1, ARHGEF40, CHMP6, DCUN1D4, SEMA4F, SERINC3, CHMP3, CA12, PPDPF, STRADA, GPR39, COPS8, DPYSL2, RGS3, POLR2J2, ANKLE2, LMNA, SEL1L, PRELID3A, CCDC85B, PNKP, PCDHGC3,
TBC1D17, ZFYVE9, PLA2G15, IDS, DLGAP4, EXTL2, PCOLCE, SPRED2, IMPACT, VSTM4, TSPAN5, FLRT2, MEF2A, CAPN5, NDNF, ZNF324, DCN, ELK3, RAB11B, DPY19L2P2, ACOX3, NKX2-2, FJX1, OMD, MAP3K3,
ZNF132, PACS2, IFT122, CTSB, SGCD, KLHL22, ZEB1, UBE2E3, SH3BGRL3, RAB11FIP5, ZNF668, COL6A1, AMZ2, STAT2, COPZ2, ATP2B4, NRG2, TGFBR2, HSPB7, ARHGAP22, NUMB, QSOX1, BMAL1, CCNG2, KCNMA1,
ANO10, AK1, POLR1F, ZNF862, CDH18, CLEC3B, CFH, ANGPTL2, PLPP3, IGFBP3, PRG3, POLR2L, EMP3, RNH1, GSTM1, SEPTIN11, ANKH, MAPRE2, HRH1, SOS2, HOMER3, ADRA2B, HTR2A, TSR3, ELMO2,
SNAPC2, LDB2, SGCE, LTBP1, IFFO1, IGFBP6, BRD3OS, ARHGAP24, RNF114, PDGFRA, MMP2, CYBRD1, GSTM2, RPS6KA2, RHBDF1, ERAP1, SGPP1, ITGA3, SOX12, HAS2, ZNF329, ITIH1, PIGT, CRCP, ZNF250,
RORB, CDC42, DOK1, CPQ, NCS1, PDAP1, MFAP2, ZNF446, COL1A2, TENM1, TMEM242, EBF2, MGC2752, TK2, STARD5, BRD4, FGF5, SMG6, PCNX4, FOLR3, RNF24, EDNRA, C1orf216, FARS2, ARL2,
NPTX1, MYOM2, ENPP2, CACNA1C, SRD5A3, VAPB, LOXL1, PDGFC, APH1B, GRIN2A, HLA-DRB4, GRK4, MAPKAPK3, CLU, SP100, SS18, C11orf68, TRIM3, TNNT1, BAD, ZNF654, FLOT1, ANKRD12, TNFSF12, KCNB1,
TBC1D19, MEGF6, TNS2, SYPL1, ARPC1A, CD99, CYP21A2, SCARA3, SDC2, FKBP1A, DOK5, SNPH, PIGV, FBXW7, NTAN1, BPGM, PSEN1, PRRX1, TXN2, PARP3, STAM2, MAP4K4, PACSIN3, SOCS5, HERC2P3,
VTI1B, ARSB, PCDHGA3, FAM114A1, ANPEP, PDPK1, ZCCHC4, GLT8D2, MAPKBP1

Set: U138
